Organism: Homo sapiens
Source: Enrichr library Rummagene signatures
Set type: gene sets mined from supplementary tables of open-access papers
Resource: https://rummagene.com/

Labelled down (63):
- RGS18 (regulator of G protein signaling 18)
- MS4A2 (membrane spanning 4-domains A2)
- ATP7B (ATPase copper transporting beta)
- CA1 (carbonic anhydrase 1)
- KCNG1 (potassium voltage-gated channel modifier subfamily G member 1)
- CELSR3 (cadherin EGF LAG seven-pass G-type receptor 3)
- IGFBP7 (insulin like growth factor binding protein 7)
- CTSG (cathepsin G)
- SLC38A5 (solute carrier family 38 member 5)
- SLPI (secretory leukocyte peptidase inhibitor)
- ABCB4 (ATP binding cassette subfamily B member 4)
- HMOX1 (heme oxygenase 1)
- TRIB2 (tribbles pseudokinase 2)
- TSPO2 (translocator protein 2)
- CDH1 (cadherin 1)
- SLC40A1 (solute carrier family 40 member 1)
- RHAG (Rh associated glycoprotein)
- SLC22A23 (solute carrier family 22 member 23)
- AQP1 (aquaporin 1 (Colton blood group))
- MS4A3 (membrane spanning 4-domains A3)
- SLC25A21 (solute carrier family 25 member 21)
- ERMAP (erythroblast membrane associated protein (Scianna blood group))
- IL33R (interleukin 33 receptor)
- KEL (Kell metallo-endopeptidase (Kell blood group))
- FCGR2A (Fc gamma receptor IIa)
- ANK1 (ankyrin 1)
- MPO (myeloperoxidase)
- MEFV (MEFV innate immunity regulator, pyrin)
- SLC45A3 (solute carrier family 45 member 3)
- TLR7 (toll like receptor 7)
- KLF1 (KLF transcription factor 1)
- PKLR (pyruvate kinase L/R)
- CACNA1E (calcium voltage-gated channel subunit alpha1 E)
- ABCG4 (ATP binding cassette subfamily G member 4)
- PAQR9 (progestin and adipoQ receptor family member 9)
- FAR2 (fatty acyl-CoA reductase 2)
- PRG2 (proteoglycan 2, pro eosinophil major basic protein)
- COL5A1 (collagen type V alpha 1 chain)
- PARM1 (prostate androgen-regulated mucin-like protein 1)
- HVCN1 (hydrogen voltage gated channel 1)
- F13A1 (coagulation factor XIII A chain)
- DNTT (DNA nucleotidylexotransferase)
- CCR2 (C-C motif chemokine receptor 2)
- SPHK1 (sphingosine kinase 1)
- ALOX5 (arachidonate 5-lipoxygenase)
- IL7R (interleukin 7 receptor)
- CLEC12A (C-type lectin domain family 12 member A)
- PF4V1 (platelet factor 4 variant 1)
- PAPSS2 (3'-phosphoadenosine 5'-phosphosulfate synthase 2)
- ADD2 (adducin 2)
- GDF3 (growth differentiation factor 3)
- PF4 (platelet factor 4)
- ATP1B2 (ATPase Na+/K+ transporting subunit beta 2)
- MUC13 (mucin 13, cell surface associated)
- HPN (hepsin)
- RAB7B (RAB7B, member RAS oncogene family)
- NRXN1 (neurexin 1)
- RAB44 (RAB44, member RAS oncogene family)
- EPDR1 (ependymin related 1)
- CXCL12 (C-X-C motif chemokine ligand 12)
- CSRP3 (cysteine and glycine rich protein 3)
- ELANE (elastase, neutrophil expressed)
- SCIN (scinderin)

Gene list: PMC6025962-elife-27157-fig9-data1.xlsx-2-fold down-Symbol
Study: PMC6025962
